Organism: Homo sapiens
Source: DisGeNET, all sources
Class: Disease or Syndrome

Score below 0.1, mostly text-mined (14):
HLA-B, FLNB, SERPINA1, USO1, NXF1, SEC14L2, GLI2, HSPD1, IL10, PTGS2, TAP1, TAP2, HSPA14, PCBD2

Disease: Reiter Syndrome
UMLS: C0035012
